Organism: Caenorhabditis elegans
Source: WormEnrichr library Coexpression Predicted GO Biological Process 2018
Set type: genes predicted for the term from their co-expression with genes already linked to it

Genes (200):
abce-1, abcf-3, abhd-3.1, abhd-3.2, AC3.5, acl-11, acox-1.2, acox-1.4, amt-4, apy-1, asg-2, atad-3, bckd-1B, C11D2.4, C11D2.7, C32E8.9, C34C12.8, C45E5.1, cblc-1, cdkr-3, cept-1, ciao-1, clk-1, clpp-1, coa-6,
copd-1, coq-2, coq-5, coq-8, cox-15, cpr-5, cpr-8, cps-6, cra-1, cri-3, csq-1, ctsa-4.1, cyp-33C9, daf-31, daf-9, dars-1, ddl-3, dhod-1, dnj-10, dnj-21, dpm-1, ears-1, ech-5, ech-7, eelo-2,
eif-3.F, elo-2, elo-6, erfa-1, erfa-3, etfa-1, F09E5.3, F10B5.2, F30F8.9, F32H5.1, F44E7.4, F45G2.8, F45G2.9, F46B6.6, F52C12.2, fars-1, fars-3, fbf-2, fce-1, fdps-1, fecl-1, fitm-2, fzo-1, gars-1, gas-1,
gfm-1, gmps-1, gop-1, gsy-1, gta-1, haao-1, haf-3, haf-4, haf-6, haf-9, hmgr-1, hmgs-1, hrg-4, hrg-7, hsp-60, hxk-2, iars-1, iars-2, idi-1, immp-2, K05C4.5, K10C3.5, K12H4.7, kat-1, lars-2,
ldp-1, let-754, letm-1, lias-1, lpd-8, mars-1, mcat-1, mppa-1, mppb-1, mrpl-10, mrpl-11, mrpl-13, mrpl-2, mrpl-23, mrpl-24, mrpl-39, mrpl-41, mrpl-47, mrps-12, mrps-15, mrps-18B, mrps-2, mrps-21, mrps-9, mtrf-1L,
mtss-1, mut-14, nars-1, natb-1, ndab-1, ndab-2, nduf-6, ndus-8, nduv-2, ndx-4, nmrk-1, nsun-5, nuaf-3, nud-1, nuo-4, nuo-5, oatr-1, odr-4, pars-1, pas-1, pas-2, pas-7, pcp-2, pcp-3, pgk-1,
pgm-1, phb-1, phb-2, ppgn-1, pps-1, prmt-5, psme-3, qns-1, R102.4, R74.7, rhr-1, rpc-25, rplp-1, rps-16, rpsa-1, sars-2, sec-10, skih-2, slc-36.2, sod-2, spg-7, spl-1, sptl-1, srdh-1, strt-10,
T02G5.7, T22D1.3, T25B9.9, timm-17B.1, timm-23, tin-10, tin-44, tmem-135, tmem-208, tomm-40, tomm-7, tpi-1, tpk-1, tsen-34, tsfm-1, tufm-1, tufm-2, ubh-4, vars-1, Y116A8C.30, Y39B6A.34, Y45F10D.7, Y53C12B.1, Y53G8AR.8, Y54E10A.11

Gene list: ubiquinone biosynthetic process (GO:0006744)
